Organism: Bos taurus
Source: Gene Ontology annotations
Aspect: molecular function
Evidence codes: IBA biological aspect of ancestor; IEA electronic annotation

Genes annotated directly (1):
- LCMT1: enables, IEA; IBA

GO term: protein C-terminal leucine carboxyl O-methyltransferase activity
Catalysis of the reaction: S-adenosyl-L-methionine + [protein]-L-leucine = S-adenosyl-L-homocysteine + [protein]-L-leucine methyl ester. This modification occurs only at the oxygen atoms of the free alpha carboxyl group of a leucine residue at the C-terminus of the protein.
Identifier: GO:0018423
Synonyms: protein-leucine O-methyltransferase activity
Parent terms: is a protein C-terminal carboxyl O-methyltransferase activity; is a S-adenosylmethionine-dependent methyltransferase activity
